Organism: Mus musculus
Source: MSigDB 2026.2.Mm, Mammalian Phenotype Ontology

Members (10):
Scn1a Arhgap32 Gnal Slc6a3 Drd2 Slc18a2 Atp6v1b1 Celf6 Shank3 Cntnap2

Set: MP_ABNORMAL_RESPONSE_TO_NOVEL_ODOR
altered behavioral reaction associated with exposing an animal to a novel odor
Exact source: MP:0003462
